Lactococcus cremoris subsp. cremoris SK11: curated Gene Ontology annotations
Source: UniProt-GOA
Evidence codes: ISS sequence or structural similarity

plasma membrane (cellular component, GO:0005886)
- oppF (Oligopeptide transport ATP-binding protein OppF): located in, ISS
- oppB (Oligopeptide transport system permease protein OppB): located in, ISS
- oppC (Oligopeptide transport system permease protein OppC): located in, ISS
- oppD (Oligopeptide transport ATP-binding protein OppD): located in, ISS
